# PRKAR2B

Organism: Homo sapiens
Source: miEAA, NPInter mature

microRNAs (60):
- hsa-miR-3163
- hsa-miR-1305
- hsa-miR-561-3p
- hsa-miR-653-5p
- hsa-miR-888-3p
- hsa-miR-297
- hsa-miR-33b-3p
- hsa-miR-548g-3p
- hsa-miR-450b-3p
- hsa-miR-103a-2-5p
- hsa-miR-563
- hsa-miR-527
- hsa-miR-25-3p
- hsa-miR-509-3-5p
- hsa-miR-544a
- hsa-miR-497-3p
- hsa-miR-214-3p
- hsa-miR-374a-3p
- hsa-miR-369-3p
- hsa-miR-363-3p
- hsa-miR-7-1-3p
- hsa-miR-302d-3p
- hsa-miR-137-3p
- hsa-miR-335-3p
- hsa-miR-1302
- hsa-miR-7-2-3p
- hsa-miR-548e-3p
- hsa-miR-628-3p
- hsa-miR-518a-3p
- hsa-miR-92b-3p
- hsa-miR-302c-3p
- hsa-miR-3065-3p
- hsa-miR-543
- hsa-miR-548p
- hsa-miR-603
- hsa-miR-381-3p
- hsa-miR-217-5p
- hsa-miR-3143
- hsa-miR-567
- hsa-miR-660-5p
- hsa-miR-4328
- hsa-miR-367-3p
- hsa-miR-302b-3p
- hsa-miR-509-3p
- hsa-miR-548f-3p
- hsa-miR-92a-1-5p
- hsa-miR-107
- hsa-miR-300
- hsa-miR-499a-3p
- hsa-miR-32-3p
- hsa-miR-410-3p
- hsa-miR-380-3p
- hsa-miR-340-3p
- hsa-miR-448
- hsa-miR-20a-3p
- hsa-miR-1284
- hsa-miR-548a-3p
- hsa-miR-9-3p
- hsa-miR-3145-3p
- hsa-miR-411-3p
